Disease: Leri-Weill dyschondrosteosis
Species: Mus musculus
Database: Alliance of Genome Resources disease annotations
Description: An osteochondrodysplasia characterized by abnormal shortening of the forearms and lower legs, abnormal misalignment of the wrist (Madelung deformity of the wrist), and associated short stature and has material basis in heterozygous defects in the pseudoautosomal genes SHOX or SHOXY or by deletion of the SHOX downstream regulatory domain.
Identifier: DOID:0060847
Synonyms: Leri-Weil syndrome; LWD; Léri-Weill dyschondrosteosis
Parent terms: is a osteochondrodysplasia; is a Growth Disorders
Evidence codes: TAS traceable author statement

Associated genes (1):
- Shox2 (SHOX homeobox 2): implicated, TAS PMID:16537395
